Disease: infectious mononucleosis
Species: Xenopus tropicalis
Database: Alliance of Genome Resources disease annotations
Description: A viral infectious disease that results in inflammation, located in pharynx, has material basis in Human herpesvirus 4 (Lymphocryptovirus humangamma4) and has symptom fever, has symptom fatigue, has symptom lymphadenopathy, and has symptom splenomegaly.
Identifier: DOID:8568
Synonyms: Filatov's disease; gammaherpesviral mononucleosis; Glandular Fever; monocytic angina; mononucleosis; Pfeiffer's disease
Parent terms: is a lymphoproliferative syndrome; is a Epstein-Barr virus infectious disease; is a leukocyte disease
Evidence codes: IEA electronic annotation

Associated genes (7):
- fas (Fas cell surface death receptor): marker via orthology, IEA based on FAS (Hsa)
- faslg (Fas ligand): marker via orthology, IEA based on FASLG (Hsa)
- foxp3 (forkhead box P3): marker via orthology, IEA based on FOXP3 (Hsa)
- gstm1 (glutathione S-transferase mu 1): implicated via orthology, IEA based on GSTM1 (Hsa)
- gstt1 (glutathione S-transferase theta 1): implicated via orthology, IEA based on GSTT1 (Hsa)
- mhc2-dab (major histocompatibility complex, class II, DA beta): implicated via orthology, IEA based on HLA-DRB1 (Hsa)
- sod2 (superoxide dismutase 2): implicated via orthology, IEA based on SOD2 (Hsa)
